# NONHSAG002697

Organism: Homo sapiens
Source: miEAA, NPInter precursor

microRNAs (2):
hsa-mir-148a, hsa-mir-148b
